Organism: Homo sapiens
Source: Enrichr library Orphanet Augmented 2021
Set type: genes associated with a disease
Resource: http://www.orphadata.org/

Genes (101):
ABCC3 ADAM9 ADGRF4 AGR2 AGR3 AKR1B10 AKR1C3 ANXA4 AP1M2 ARL14 ATP8B1 BTC C19orf33 C1orf116 C5orf52 CA12 CAPN8 CAPN9 CCL11 CD9 CDX1 CEACAM5 CEACAM6 CEACAM7 CLCA1
CLCA2 CLCA3P CLCA4 COL17A1 COXFA4L3 CPA6 CTSA CWH43 CXCL3 DSG4 EHF EPS8L3 FABP12 FAM3D FER1L6 FERMT1 FUT3 FXYD3 GALNT5 GJB2 GPR15LG GPR39 GUCA2A HEPHL1 IL22RA1
INSL5 ITGA2 ITGB6 KLK12 KPNA7 KRT20 KRT24 LAD1 LAMA3 LAMC2 LGALS3 LRRC31 LURAP1L MALL MALRD1 MEP1A MMP1 MMP10 MMP12 MMP3 MS4A12 MUC2 NXPE1 NXPE2 NXPE4
OTOP2 PHGR1 PKP1 PPBPP2 RETNLB RIN2 S100A14 SDC4 SI SLITRK6 SPANXN4 SPINK1 TFF1 TINAG TM4SF1 TMIGD1 TRIM31 TRIM40 TSPAN1 TUBAL3 UGT1A10 UGT1A6 UGT1A8 WFDC10B WFDC13
XDH

Gene list: Familial mesial temporal lobe epilepsy with febrile seizures ORPHA:165805
